microRNA set: negative regulation of trophoblast cell migration (GO:1901164)
Species: Homo sapiens
Database: miEAA, GO Annotations indirect mature

microRNAs (197):
hsa-miR-7847-3p, hsa-miR-6792-3p, hsa-miR-7154-3p, hsa-miR-376a-5p, hsa-miR-6794-3p, hsa-miR-3660, hsa-miR-6732-5p, hsa-miR-6783-3p, hsa-miR-1292-5p, hsa-miR-96-5p, hsa-miR-4691-5p, hsa-miR-4739, hsa-miR-6721-5p, hsa-miR-4313, hsa-miR-5698, hsa-miR-148a-5p, hsa-miR-1910-5p, hsa-miR-877-3p, hsa-miR-376a-3p, hsa-miR-5194, hsa-miR-376c-3p, hsa-miR-8085, hsa-miR-378a-5p, hsa-miR-4756-5p, hsa-miR-4723-5p,
hsa-miR-4639-3p, hsa-miR-3175, hsa-miR-1237-5p, hsa-miR-6785-5p, hsa-miR-4728-5p, hsa-miR-1266-5p, hsa-miR-4469, hsa-miR-516a-5p, hsa-miR-23b-3p, hsa-miR-6766-5p, hsa-miR-2277-3p, hsa-miR-412-3p, hsa-miR-6124, hsa-miR-1-3p, hsa-miR-519a-3p, hsa-miR-6838-3p, hsa-miR-4426, hsa-miR-8063, hsa-miR-642a-5p, hsa-miR-4289, hsa-miR-4438, hsa-miR-676-5p, hsa-miR-1245b-3p, hsa-miR-6749-3p, hsa-miR-4428,
hsa-miR-320a-3p, hsa-miR-4749-5p, hsa-miR-22-3p, hsa-miR-6846-5p, hsa-miR-221-3p, hsa-miR-5010-5p, hsa-miR-4518, hsa-miR-4471, hsa-miR-6782-5p, hsa-miR-4697-5p, hsa-miR-875-3p, hsa-miR-200a-3p, hsa-miR-766-5p, hsa-miR-1253, hsa-miR-203a-3p, hsa-miR-6876-5p, hsa-miR-6888-5p, hsa-miR-6722-3p, hsa-miR-222-3p, hsa-miR-6756-5p, hsa-miR-1343-3p, hsa-miR-5586-5p, hsa-miR-4534, hsa-miR-6883-5p, hsa-miR-4778-3p,
hsa-miR-6815-3p, hsa-miR-637, hsa-miR-6745, hsa-miR-6871-5p, hsa-miR-6738-5p, hsa-miR-6870-5p, hsa-miR-23a-5p, hsa-miR-92a-2-5p, hsa-miR-6875-3p, hsa-miR-6787-5p, hsa-miR-6825-5p, hsa-miR-3148, hsa-miR-1275, hsa-miR-4468, hsa-miR-4476, hsa-miR-206, hsa-miR-130a-3p, hsa-miR-6777-5p, hsa-miR-636, hsa-miR-3116, hsa-miR-3138, hsa-miR-6716-3p, hsa-miR-20a-5p, hsa-miR-4472, hsa-miR-3179,
hsa-miR-4706, hsa-miR-765, hsa-miR-7110-5p, hsa-miR-363-5p, hsa-miR-6837-3p, hsa-miR-377-3p, hsa-miR-5197-3p, hsa-miR-651-5p, hsa-miR-3646, hsa-miR-5192, hsa-miR-4693-3p, hsa-miR-625-5p, hsa-miR-423-3p, hsa-miR-149-5p, hsa-miR-3194-5p, hsa-miR-4266, hsa-miR-149-3p, hsa-miR-8071, hsa-miR-4481, hsa-miR-1321, hsa-miR-6848-5p, hsa-miR-4698, hsa-miR-1293, hsa-miR-4488, hsa-miR-147a,
hsa-miR-6849-3p, hsa-miR-6842-5p, hsa-miR-4525, hsa-miR-103a-2-5p, hsa-miR-4447, hsa-miR-124-3p, hsa-miR-6878-5p, hsa-miR-6858-3p, hsa-miR-1207-5p, hsa-miR-3943, hsa-miR-4763-3p, hsa-miR-1236-3p, hsa-miR-595, hsa-miR-205-3p, hsa-miR-4651, hsa-miR-663a, hsa-miR-4699-3p, hsa-miR-1298-5p, hsa-miR-6742-3p, hsa-miR-381-3p, hsa-miR-1914-3p, hsa-miR-323a-3p, hsa-miR-4533, hsa-miR-3682-5p, hsa-miR-6852-5p,
hsa-miR-6720-5p, hsa-miR-216a-5p, hsa-miR-6889-5p, hsa-miR-1225-3p, hsa-miR-19a-5p, hsa-miR-6771-3p, hsa-miR-2276-5p, hsa-miR-218-5p, hsa-miR-6801-3p, hsa-miR-665, hsa-miR-6512-3p, hsa-miR-1200, hsa-miR-6752-5p, hsa-miR-4662b, hsa-miR-6731-5p, hsa-miR-8059, hsa-miR-4779, hsa-miR-6892-3p, hsa-miR-34a-5p, hsa-miR-648, hsa-miR-3662, hsa-miR-3664-3p, hsa-miR-2278, hsa-miR-26b-5p, hsa-miR-1908-5p,
hsa-miR-6894-5p, hsa-miR-4665-5p, hsa-miR-4647, hsa-miR-16-5p, hsa-miR-376b-3p, hsa-miR-181a-5p, hsa-miR-342-3p, hsa-miR-939-3p, hsa-miR-6783-5p, hsa-miR-122-5p, hsa-miR-4526, hsa-miR-186-5p, hsa-miR-486-3p, hsa-miR-23a-3p, hsa-miR-608, hsa-miR-1252-3p, hsa-miR-4745-5p, hsa-miR-7111-5p, hsa-miR-6810-3p, hsa-miR-1909-3p, hsa-miR-5681a, hsa-miR-3141
